Organism: Mus musculus
Source: Gene Ontology annotations
Aspect: cellular component
Evidence codes: IBA biological aspect of ancestor; IEA electronic annotation; ISO sequence orthology; ISS sequence or structural similarity

Genes annotated directly (1):
- Pcna (proliferating cell nuclear antigen): part of, ISS; IBA; IEA; ISO

GO term: PCNA complex
A protein complex composed of three identical PCNA monomers, each comprising two similar domains, which are joined in a head-to-tail arrangement to form a homotrimer. Forms a ring-like structure in solution, with a central hole sufficiently large to accommodate the double helix of DNA. Originally characterized as a DNA sliding clamp for replicative DNA polymerases and as an essential component of the replisome, and has also been shown to be involved in other processes including Okazaki fragment processing, DNA repair, translesion DNA synthesis, DNA methylation, chromatin remodeling and cell cycle regulation.
Identifier: GO:0043626
Synonyms: PCNA homotrimer; proliferating cell nuclear antigen complex
Parent terms: is a DNA polymerase processivity factor complex; is a nuclear protein-containing complex
